Set: GOCC_LOW_DENSITY_LIPOPROTEIN_PARTICLE
Species: Mus musculus
Database: MSigDB 2026.2.Mm, GO cellular component
Description: low-density lipoprotein particle
Exact source: GO:0034362

Members (9):
- Apoa1 (apolipoprotein A-I)
- Apoa4 (apolipoprotein A-IV)
- Apob (apolipoprotein B)
- Apoc2 (apolipoprotein C2)
- Apoe (apolipoprotein E)
- Apom (apolipoprotein M)
- App (amyloid beta precursor protein)
- Pla2g7 (phospholipase A2, group VII (platelet-activating factor acetylhydrolase, plasma))
- Selenos (selenoprotein S)
